chloride transport
Arabidopsis thaliana, Gene Ontology annotations

The directed movement of chloride into, out of or within a cell, or between cells, by means of some agent such as a transporter or pore.

Identifier: GO:0006821
Parent terms: is a monoatomic anion transport; is a inorganic anion transport
Child terms with annotated genes: chloride transmembrane transport (12)
Aspect: biological process
Evidence codes: IDA direct assay; IEA electronic annotation; IMP mutant phenotype

Genes annotated directly (4):
- SLAH1 (SLAC1 homologue 1): acts upstream of or within, IMP PMID:27397895
- AT3G45710 (Major facilitator superfamily protein): acts upstream of or within, IDA PMID:28111585
- SLAH3 (SLAC1 homologue 3): acts upstream of or within, IMP PMID:27397895
- CLC-A (chloride channel A): acts upstream of or within, IDA PMID:19261613 | involved in, IEA

Genes annotated directly: involved in, IEA (7):
AT5G33280, AT5G62290, CLC-B, CLC-C, CLC-D, CLC-E, CLC-F

Further genes annotated to more specific terms (4):
- AT2G45870 (Bestrophin-like protein)
- CCC1 (cation-chloride co-transporter 1)
- AT3G61320 (Bestrophin-like protein)
- AT3G45700 (Major facilitator superfamily protein)
